MUC12 (Homo sapiens): relations recorded in curated interaction databases

MUC12 interacts with CDC42 (IntAct/BioGRID) [PMID 20936779]; MAPK14 (IntAct/BioGRID) [PMID 20936779]; RPL36 (IntAct/BioGRID) [PMID 30021884].